# type B pancreatic cell development

Organism: Gallus gallus
Source: Gene Ontology annotations
Aspect: biological process
Evidence codes: IEA electronic annotation

The process whose specific outcome is the progression of a type B pancreatic cell over time, from its formation to the mature structure. A type B pancreatic cell is a cell located towards center of the islets of Langerhans that secretes insulin.

Genes annotated directly: involved in, IEA (6):
BMP5 CDK6 BMP4 BMP6 DLL1 CDH2

Identifier: GO:0003323
Synonyms: pancreatic B cell development; pancreatic beta cell development
Parent terms: is a epithelial cell development; part of type B pancreatic cell differentiation
